ZNF250 (zinc finger protein 250)
Homo sapiens, ChEA3 tissue library, pancreas

Content: genes co-expressed with the factor in samples of this tissue

Co-expressed genes (300):
ZFP14, ZNF557, TMEM116, NMNAT1, ZNF283, ZNF234, ZNF347, ZNF527, ZNF383, ZNF791, ZNF891, ZNF556, PAAF1, LRRC57, ZNF765, ZBTB3, C2orf92, ZNF713, GUSBP2, ZNF70, C17orf75, FAM227A, TMEM266, ZNF793, AP4S1,
ZNF529, TSPAN10, ZNF273, NANOG, ZBTB8A, ZNF225, ZNF506, TCF23, ZNF490, CFAP97D1, CEACAM22P, ZNF426, MED28, ZNF665, IFT38, MRPS17P1, DFFB, ZNF766, FCAR, ABHD1, DRC8, ZNF814, ZNF419, PINLYP, ZNF382,
CRX, CYP20A1, GABPB2, ZNF620, PPP5D1P, RPP14, ARSG, ZNF101, ZNF660, SFXN2, MORN3, ZC3H8, TERF1, OR7D2, AC073065.3, TAF8, EFCAB11, ZNF7, SCAI, ZNF549, TSEN2, OPHN1, DRAXIN, COLEC12, FBXO22,
GPALPP1, SPATA33, SLC60A2, SEPTIN7P2, CNKSR3, IGHVII-30-43, NPFFR1, IDO2, NME6, INPP5B, ZNF19, ZNF835, DET1, USP8, TRIM73, SPRYD4, LRTOMT, ZBTB8B, AGO3, SIRT5, ZNF439, SCAND2P, EFHC1, PDE6A, HINFP,
N4BP2L2, TRAPPC2, YIPF4, RP11-111M22.2, AC110926.4, FGGY, ZNF431, LINC02210, TYW5, HERC2P8, C5AR2, CYP4F8, USHBP1, HYKK, SUGT1, DZANK1, DNAAF1, SPN, HERC2P5, DLEU1, PLA2G2C, BORCS8, IL12RB1, LRIG2, SMYD4,
CA5A, SLC35E3, ZNF345, MRNIP, BCAS4, GTF2IRD2, ZNF154, KIF6, METTL6, DAND5, IFT81, ZNHIT3, TRIM13, CRYBB2P1, CD300LG, SLC2A11, ZNF611, ETFB, ZFP82, CCDC30, RAD51D, CHST12, SLC51A, CCDC122, TMEM78,
OSGEP, COX18, ZNF16, FAM221A, IHO1, ODF2L, PCBD2, AK9, AF111168.1, RP11-176H8.1, GFOD2, RPAIN, YWHAQP5, ZNF829, ZNF674, TVP23C, PTCD1, TRMT10B, XPNPEP3, ELMOD3, CATSPER2, CCL16, ZNF169, GUSBP3, RNF115,
AL136097.1, TSGA10, ETFBKMT, RPS6KA5, CFAP74, ZNF8, SAG, ADIPOQ, LYRM4, LRRD1, CATIP, ASB3, WNT9B, ZNF563, MYCBPAP, PCDHA9, XKR9, RP11-124L9.1, BNIP3P28, ZNF445, CDKL5, IRGQ, ZNF605, ZNF714, SLC25A51,
ZNF224, PHKG1, PLEKHD1, CATSPERG, ATP6V0D2, DOCK8-AS1, EFCAB6, ZNF790, RP11-153I24.5, GSTZ1, PIGL, COA1, NPAP1, ZNF264, ASB18, DMAC2L, SRGAP3, NPHP1, SFXN5, ASPA, POU5F2, ZC3H12D, TCTN1, ZNF675, SLC16A10,
C8orf34, SLC13A4, TAS2R4, ZNF785, CCDC127, GPR155, MLANA, ACSL6, P2RX5-TAX1BP3, ZNF397, SLC52A1, SHPRH, CYP1A2, PSPN, TRUB2, ZNF554, TRMT9B, ZNF875, TCEANC2, METTL2B, AC004813.1, CLNK, RYR3, PCDH11Y, NRDE2,
C12orf76, KCNG4, ZNF26, RP11-583F2.1, GHR, FAM153CP, KCTD19, ZNF850, MTFMT, RP11-229P13.2, SDCCAG8, RP11-44D5.1, THAP6, AC156455.2, PUS7L, SLC1A6, ZBTB37, ZNF583, PCDHGA6, ATP1A4, ZNF844, ZNF544, SSBP2, ZNF37A, RP11-2I17.1,
RP11-566K19.12, TVP23A, CYP3A43, LRRC49, TMEM192, HEMK1, INSYN2A, PGBD2, RPLP0P2, AIMP1P1, CARF, HYPK, ORC4, CSPG4P12, SGK3, NIBAN3, YAF2, GEMIN6, NOPCHAP1, NUP42, ADGRD2, C4orf36, FBXL2, ZNF716, MTO1
